Organism: Caenorhabditis elegans
Source: Alliance of Genome Resources disease annotations
Evidence codes: IEA electronic annotation

Associated genes (1):
- cam-1 (Tyrosine-protein kinase receptor cam-1): implicated via orthology, IEA based on ROR2 (Hsa), Ror2 (Mmu)

Disease: brachydactyly type B1
A brachydactyly characterized by short middle phalanges, rudimentary or absent terminal phalanges and nail aplasia that has material basis in heterozygous mutation in the ROR2 gene on chromosome 9q22.
Identifier: DOID:0110969
Synonyms: BDB; BDB1; brachydactyly, type B
Parent terms: is a brachydactyly; is a genetic disease
